Gene set: HP_OBSTRUCTIVE_SLEEP_APNEA
Species: Homo sapiens
Database: MSigDB 2026.2.Hs, Human Phenotype Ontology
Description: Obstructive sleep apnea. Obstructive Sleep Apnea is a condition characterized by the obstruction of the airway and pauses in breathing during sleep, which occur multiple times throughout the night. It is related to the relaxation of muscle tone that typically happens during sleep, leading to a partial collapse of the soft tissues in the airway and causing airflow obstruction. [PMID:35609941]
Exact source: HP:0002870

Members (92):
- ACBD6 (acyl-CoA binding domain containing 6)
- ADAMTSL2 (ADAMTS like 2)
- ADRA2A (adrenoceptor alpha 2A)
- AHDC1 (AT-hook DNA binding motif containing 1)
- ALPK3 (alpha kinase 3)
- AMOTL1 (angiomotin like 1)
- ARCN1 (archain 1 coat protein complex I subunit delta)
- ASXL1 (ASXL transcriptional regulator 1)
- ATN1 (atrophin 1)
- ATXN7L3 (ataxin 7 like 3)
- BICD2 (BICD cargo adaptor 2)
- BMP2 (bone morphogenetic protein 2)
- CA2 (carbonic anhydrase 2)
- CACNA1C (calcium voltage-gated channel subunit alpha1 C)
- CACNA2D1 (calcium voltage-gated channel auxiliary subunit alpha2delta 1)
- CAPRIN1 (cell cycle associated protein 1)
- CCDC47 (coiled-coil domain containing 47)
- CDC42BPB (CDC42 binding protein kinase beta)
- CHAMP1 (chromosome alignment maintaining phosphoprotein 1)
- CNBP (CCHC-type zinc finger nucleic acid binding protein)
- CREBBP (CREB binding lysine acetyltransferase)
- CRELD1 (CRELD disulfide isomerase 1)
- CTSK (cathepsin K)
- DDB1 (damage specific DNA binding protein 1)
- DHRSX (dehydrogenase/reductase X-linked)
- DMD (dystrophin)
- DNA2 (DNA replication helicase/nuclease 2)
- DOT1L (DOT1 like histone lysine methyltransferase)
- DPH5 (diphthamide biosynthesis 5)
- DVL1 (dishevelled segment polarity protein 1)
- EDN1 (endothelin 1)
- EP300 (EP300 lysine acetyltransferase)
- EXOC2 (exocyst complex component 2)
- FBN1 (fibrillin 1)
- FBXO28 (F-box protein 28)
- FGFR3 (fibroblast growth factor receptor 3)
- FLNA (filamin A)
- FLVCR1 (FLVCR choline and heme transporter 1)
- FXR1 (FMR1 autosomal homolog 1)
- GNAI3 (G protein subunit alpha i3)
- GNPTAB (N-acetylglucosamine-1-phosphate transferase subunits alpha and beta)
- GRB10 (growth factor receptor bound protein 10)
- GRHL3 (grainyhead like transcription factor 3)
- GRIN1 (glutamate ionotropic receptor NMDA type subunit 1)
- GUSB (glucuronidase beta)
- H4C5 (H4 clustered histone 5)
- HNRNPC (heterogeneous nuclear ribonucleoprotein C)
- HRAS (HRas proto-oncogene, GTPase)
- IDS (iduronate 2-sulfatase)
- IDUA (alpha-L-iduronidase)
- KCNK3 (potassium two pore domain channel subfamily K member 3)
- LRPPRC (leucine rich pentatricopeptide repeat containing)
- LTBP3 (latent transforming growth factor beta binding protein 3)
- MAGEL2 (MAGE family member L2)
- MCM3AP (minichromosome maintenance complex component 3 associated protein)
- MED16 (mediator complex subunit 16)
- MOG (myelin oligodendrocyte glycoprotein)
- MSL2 (MSL complex subunit 2)
- NACC1 (nucleus accumbens associated 1)
- NDN (necdin, MAGE family member)
- NFIX (nuclear factor I X)
- NGLY1 (N-glycanase 1)
- NONO (non-POU domain containing octamer binding)
- NOTCH3 (notch receptor 3)
- OCA2 (OCA2 melanosomal transmembrane protein)
- PCGF2 (polycomb group ring finger 2)
- PIGT (phosphatidylinositol glycan anchor biosynthesis class T)
- PLCB4 (phospholipase C beta 4)
- POGZ (pogo transposable element derived with ZNF domain)
- PRKAR1B (protein kinase cAMP-dependent type I regulatory subunit beta)
- PRR12 (proline rich 12)
- PTH1R (parathyroid hormone 1 receptor)
- RAB11B (RAB11B, member RAS oncogene family)
- RECQL4 (RecQ like helicase 4)
- RFC4 (replication factor C subunit 4)
- RNH1 (ribonuclease/angiogenin inhibitor 1)
- RNU2-2 (RNA, U2 small nuclear 2)
- SATB2 (SATB homeobox 2)
- SH3BP2 (SH3 domain binding protein 2)
- SIM1 (SIM bHLH transcription factor 1)
- SKI (SKI proto-oncogene)
- SNRPN (small nuclear ribonucleoprotein polypeptide N)
- SOX17 (SRY-box transcription factor 17)
- TERT (telomerase reverse transcriptase)
- TGFBR1 (transforming growth factor beta receptor 1)
- TNNT1 (troponin T1, slow skeletal type)
- TRPV4 (transient receptor potential cation channel subfamily V member 4)
- UBB (ubiquitin B)
- WSB2 (WD repeat and SOCS box containing 2)
- ZFX (zinc finger protein X-linked)
- ZMYM2 (zinc finger MYM-type containing 2)
- ZNF462 (zinc finger protein 462)
